# Adult Yolk Sac Tumor

Organism: Homo sapiens
Source: DisGeNET, all sources
Class: Neoplastic Process

Score 0.1 to 0.3 (1):
AFP

Score below 0.1, mostly text-mined (34):
GPC3 POU5F1 MIR371A POU5F1P3 POU5F1P4 SLC22A3 IGHV1-12 SALL4 TNFRSF8 CDX2 CGA CGB3 CTLA4 CTNNB1 NR5A1 HTC2 POMC RPE65 SOX2 SRY SSRP1 TP53 UVRAG TP63 GDF3
KIF20B LEFTY1 NES CKAP4 DNMT3L NANOG CGB5 CGB8 MIR122

UMLS: C1332221
